# ABC-type putrescine transporter activity

Organism: Homo sapiens
Source: Gene Ontology annotations
Aspect: molecular function
Evidence codes: EXP inferred from experiment; IEA electronic annotation

Catalysis of the reaction: putrescine(out) + ATP + H2O = putrescine(in) + ADP + phosphate + H+.

Genes annotated directly (2):
- ATP13A3 (ATPase 13A3): enables, EXP PMID:33310703; IEA
- ATP13A4 (ATPase 13A4): enables, IEA

Identifier: GO:0015594
Parent terms: is a ABC-type polyamine transporter activity; is a putrescine transmembrane transporter activity
